pten
Homo sapiens, Harmonizome dataset Phosphosite Textmining Biological Term Annotations

phosphatase and tensin homolog. This gene was identified as a tumor suppressor that is mutated in a large number of cancers at high frequency. The protein encoded by this gene is a phosphatidylinositol-3,4,5-trisphosphate 3-phosphatase. It contains a tensin like domain as well as a catalytic domain similar to that of the dual specificity protein tyrosine phosphatases. Unlike most of the protein tyrosine phosphatases, this protein preferentially dephosphorylates phosphoinositide substrates. It negatively regulates intracellular levels of phosphatidylinositol-3,4,5-trisphosphate in cells and functions as a tumor suppressor by negatively regulating AKT/PKB signaling pathway. The use of a non-canonical (CUG) upstream initiation site produces a longer isoform that initiates translation with a leucine, and is thought to be preferentially associated with the mitochondrial inner membrane. This longer isoform may help regulate energy metabolism in the mitochondria. A pseudogene of this gene is found on chromosome 9. Alternative splicing and the use of multiple translation start codons results in multiple transcript variants encoding different isoforms. [provided by RefSeq, Feb 2015] (NCBI Entrez Gene Database, 5728)

Set type: biological term
Association: protein-biological term associations by occurrence of biological term in abstracts of publications describing phosphosite on protein
Measurement: association by text-mining

Genes (78):
AKT1 AKT1S1 AKT2 BAD BCL2 BCL2L1 CBL CD19 CDH5 CDK1 CDK2 CDK7 CDKN1B CFL1 CHEK1 CHUK CRK CTNNB1 DBN1 EGFR EIF4E EIF4EBP1 EPHA2 ERBB2 ERBB3
ESR1 FOXO1 FOXO3 FOXO4 GRB10 GRIA1 GRIN1 GSK3A GSK3B H3C1 INPPL1 IRS1 JUN LGALS3 LIMK1 MAP3K11 MAP3K5 MAPK1 MAPK10 MAPK14 MAPK3 MAPT MDM2 MME MTOR
MYC NDFIP2 NFKBIA PAWR PDPK1 PPP2CA PRKAA1 PRKCD PRKCE PRKCZ PTEN PTK2 PTPN11 PXN RAC1 RAF1 RB1 RPS6 RPS6KB1 SRC SSH1 STAT3 STK11 TGM2 TNK2
TP53 TSC2 YWHAZ
